Organism: Caenorhabditis elegans
Source: WormBase anatomy annotations

Genes expressed here (2):
- fozi-1 (Formin-homology and zinc finger domains protein 1): WBPaper00028855
- hlh-8 (Twist-related protein): WBPaper00003174

Structure: M.dlap
Post-embryonic cell of pedigree M.dlap.
Identifier: WBbt:0007164
Parent terms: is a post-embryonic cell; is a body wall muscle cell from M lineage; is a DLL muscle
